# phosphoserine

Organism: Homo sapiens
Source: Harmonizome dataset Phosphosite Textmining Biological Term Annotations
Set type: biological term
Association: protein-biological term associations by occurrence of biological term in abstracts of publications describing phosphosite on protein
Measurement: association by text-mining

Genes (509):
PTK2B, PRKG1, PDCD10, NCF1, FYN, RCC1, GSK3A, SIRT1, ZAP70, CLDN16, CEACAM1, RUNX1, ENG, CRYAB, CAD, CRKL, DGKD, PIN1, ASGR2, BAD, HNRNPK, ODF2, PRKCZ, H2BC27P, EPB41,
BDKRB2, SHC1, ITGB4, PPARG, SIK2, GRIA4, IRS1, BTK, MCM3, SLC18A2, VASP, HDAC4, CNN3, ITGB3, CACNA1C, MYC, CD44, COX4I1, TJP2, NOS3, SH2B2, ETV1, COP1, PRLR, TGFBR1,
FOXO4, PTPRA, PHKB, PIP4K2A, CSNK2A1, EIF4B, CDCA8, TPH2, MYL9, CHUK, CLIP1, SELP, PTPN1, DAPK3, CAMK2A, SOX9, CBL, KCNJ1, VAMP2, LCK, MITF, GOLGA2, RAD9A, RYR1, NOS1,
ICAM3, JUN, PIK3CB, MDM4, ARHGDIA, CTNND2, KRT6C, GRIA3, PLD2, RELA, RRN3, AR, MAPT, MYL12B, HLA-A, RHOA, STMN1, RAF1, ESPL1, MAPK1, OPRK1, ADRB2, ZNF148, SIK1, CCT2,
ADD1, COIL, EGFR, CDKN1B, TARDBP, MTOR, NACA, RCSD1, TOB1, ELAVL1, SORT1, EEF2K, MYBPC3, CAMKK1, RNF2, SPN, CKAP4, VTN, MCC, FGFR2, SREBF2, MAP2K1, CTNNA1, IGFBP3, ELK1,
PLG, DNM1L, PGR, PECAM1, MAP3K8, CFLAR, WWOX, PRKAB1, RGS7, ITGA6, TFEB, SMPD3, FMR1, TOP2A, AFAP1, PIP5K1B, PLCD1, PRKACA, MEF2A, FOS, NBN, TRIM28, HSF1, SHANK3, PRKCD,
KCNC4, SSB, PRKAA2, KIF2C, STIM1, H2AX, MAZ, RANGAP1, RPS6KB1, AIRE, UGT1A7, CDC25A, NR5A1, IGFBP1, H1-5, PTPN12, CCR5, PTPN7, AURKC, TAL1, MAP2K2, PRKRA, ATP2B2, CHEK1, PRM1,
BCL10, PRKD1, EIF2B5, CDC25C, AICDA, PFN1, PLAU, RARA, C5AR1, GRIA2, BRCA1, ATF1, POU2AF1, MYBL2, PINK1, NFKB1, MRTFA, APBB2, E2F1, TUBG1, SDC2, LIMA1, TPT1, NHEJ1, PIK3CD,
C1QBP, CAMK2B, SUN2, AGTR1, SNAP25, BLM, GNAQ, SORL1, PRKCB, H1-4, SPRY2, TERT, CST4, DOK1, PPM1J, SDC4, ACACA, RPS6, MAPK14, NR4A1, MXD1, H3C1, MGMT, CHEK2, POU3F2,
MST1R, MYCL, SREBF1, PPP1R12A, CTNNB1, ADCY6, FOXO1, PXN, PPP1R1A, AKT1, DLG2, ATXN1, BRIP1, PTEN, PRL, NFKB2, TUBB, STK11, GABRB2, NOS2, SH3BP4, F11R, PTPN22, CLASP2, TFPI,
RB1, HTRA2, PEA15, TNNT2, TBC1D4, SYN2, PRKN, FLNC, HMGCR, HMGB1, PDPK1, TP53, EIF4EBP1, PPP1R1B, PPP2R5D, NUP210, FLII, CAMK4, EEF2, IFI16, KMT2A, COX5A, PAK1, TYMS, PIGR,
GRB10, AHR, OPRM1, GRID2, PTPN3, NR3C1, NFATC2, RCHY1, GATA1, PRB1, ATP4A, CASP9, NFKBIB, CTNND1, PLA2G4A, PLK1, VDR, KCNA2, GP1BB, LPO, H1-2, PYGM, CDC37, RPS6KA1, CNN1,
NFATC3, MDM2, DAPK2, PLN, OPRD1, NCOA3, DAPK1, PGRMC1, SYK, POMC, EPHA2, BIK, ERBB2, ACE, MARCKS, ARRB1, GYS1, HMGA1, PLCG1, UCP1, PPARGC1A, FXYD1, MGP, GLP1R, SPIN1,
HDAC2, CDKN1A, INSR, FOXO3, UGT1A10, RICTOR, CDK1, PTMA, RASGRF1, SP1, PLCB3, VIM, PRKAA1, ATM, TRPC6, HLA-B, AANAT, KRT8, STK39, MAPK9, BRAF, MAPK8, TSC2, EIF5, CALD1,
GSK3B, PIK3CG, PPP1R3A, CAMK2D, RHO, PHOX2A, UHRF1, STK17B, BCR, NFE2, PRKCE, NR1H3, TP63, DAB1, MAFA, FLNA, RIMS1, PIP4K2B, AURKA, CDC25B, NME1, RTN4, STATH, MIP, ADD2,
SMAD2, SMAD3, SYT12, ANKRD28, WNK1, MPL, RPTOR, CEBPB, DNMT1, LIPE, CSF2RB, MYOD1, AKT2, CYSLTR1, CASQ2, FANCG, GRIN2B, GNAI2, PAPOLA, PTK2, HDAC7, NSUN2, PFKFB2, RYR2, NFE2L2,
NSD2, LMNB1, EZR, F5, MAPK3, MECP2, RPS6KA5, TFRC, NPR1, OXSR1, ATP1A1, MAD2L1, FBXW7, GRK7, NFKBIA, ODF1, HDAC9, PKLR, HDAC5, OCLN, SNCA, AQP2, CDC6, MAPKAPK2, MMP2,
F9, ADRB1, CES1, CHRNG, PAH, PDGFRB, TNFAIP1, RIN1, GRK1, MYH9, GRIA1, TNNI3, EXO1, STAT4, CREB1, AHSG, STRAP, MAP3K5, MSN, CFTR, WEE1, PIK3R1, SRC, SRF, WNK4,
HIF1A, ESR1, TAOK2, FGFR1, GGA1, CDK5R1, HSP90AB1, RXRA, ODC1, RUNX2, CDK5, CREBBP, PDE3A, KLC2, IKBKB, ACLY, PRM2, DLG4, PDC, HNF4A, STAT5A, USP8, SYN1, STAT3, SYNGAP1,
MYD88, HSPB1, MEF2C, FANCD2, LRRK2, YWHAZ, MOS, ATF2, YWHAB, MAP2K4, JAK2, BIRC5, MAP4, CFL1, GJA1, PDCL, STAT1, TH, BAX, KCNB1, SMC1A, SNAI1, DPYSL2, ILK, SCN8A,
SFN, PDE11A, MAPK4, POLR2A, DCK, PML, CD3G, GP1BA, AKT3
